# NSD3 (nuclear receptor binding SET domain protein 3)

Organism: Homo sapiens
Source: TransmiR v3, ChIP-seq

Level 1: binding at a predicted promoter (12):
- hsa-mir-4669
- hsa-mir-6724-3
- hsa-mir-10401
- hsa-mir-4530
- hsa-mir-6724-4
- hsa-mir-5087
- hsa-mir-3648-1
- hsa-mir-4485
- hsa-mir-6724-2
- hsa-mir-10396b
- hsa-mir-12136
- hsa-mir-6724-1

Level 2: binding at a promoter supported by high-throughput data (5):
hsa-mir-1914, hsa-mir-3664, hsa-mir-647, hsa-mir-6742, hsa-mir-937
